varicosity
Rattus norvegicus, Gene Ontology annotations

Non-terminal inflated portion of the axon, containing the specialized apparatus necessary to release neurotransmitters.

Identifier: GO:0043196
Parent terms: is a cellular anatomical structure; part of main axon
Aspect: cellular component
Evidence codes: IDA direct assay; IEA electronic annotation; ISO sequence orthology

Genes annotated directly (17):
- Tnfrsf1b (TNF receptor superfamily member 1B): located in, IDA PMID:20715153
- Cadm1 (cell adhesion molecule 1): located in, ISO
- Dbh (dopamine beta-hydroxylase): located in, IDA PMID:19651110
- Ucn3 (urocortin 3): located in, IDA PMID:11826127
- Crhbp (corticotropin releasing hormone binding protein): located in, IDA PMID:10524337
- Slitrk1 (SLIT and NTRK-like family, member 1): located in, IEA; ISO
- Mgll (monoglyceride lipase): located in, ISO
- Bin1 (bridging integrator 1): located in, IDA PMID:9348539
- Dnm1 (dynamin 1): located in, IDA PMID:12646135
- Crhr2 (corticotropin releasing hormone receptor 2): located in, IDA PMID:21481539
- Cd40 (CD40 molecule): located in, IDA PMID:25972624
- Crh (corticotropin releasing hormone): located in, IDA PMID:15796765
- Dagla (diacylglycerol lipase, alpha): located in, IEA; ISO
- Map1b (microtubule-associated protein 1B): located in, IDA PMID:11733546
- Ucn (urocortin): located in, IDA PMID:15796765
- Pnmt (phenylethanolamine-N-methyltransferase): located in, IDA PMID:19651110
- Trpm7 (transient receptor potential cation channel, subfamily M, member 7): located in, IDA PMID:17088214
